Curated Gene Ontology annotations of one organism
Evidence codes: ISS sequence or structural similarity

nucleoside triphosphate biosynthetic process (biological process, GO:0009142)
- nme2 (Nucleoside diphosphate kinase B): involved in, ISS

kinase activity (molecular function, GO:0016301)
- nme2: enables, ISS (has input L-threonine residue; has output O-phosphonato-L-threonine(2-) residue; has input L-serine residue; has output O-phospho-L-serine(2-) residue)

nucleoside diphosphate kinase activity (molecular function, GO:0004550)
- nme2: enables, ISS; enables, ISS (has input dTDP(3-); has output dTTP(4-))

protein histidine kinase activity (molecular function, GO:0004673)
- nme2: enables, ISS

cytoplasm (cellular component, GO:0005737)
- nme2: located in, ISS

nucleus (cellular component, GO:0005634)
- nme2: located in, ISS

Organism: Merluccius hubbsi
